Chronic myelomonocytic leukemia ORPHA:98823
Homo sapiens, Enrichr library Orphanet Augmented 2021

Set type: genes associated with a disease
Resource: http://www.orphadata.org/

Genes (104):
- ABCC1 (ATP binding cassette subfamily C member 1 (ABCC1 blood group))
- ACIN1 (apoptotic chromatin condensation inducer 1)
- AEBP1 (AE binding protein 1)
- AGER (advanced glycosylation end-product specific receptor)
- AKAP17A (A-kinase anchoring protein 17A)
- ARHGAP17 (Rho GTPase activating protein 17)
- ARHGEF1 (Rho guanine nucleotide exchange factor 1)
- ARID1A (AT-rich interaction domain 1A)
- ASXL1 (ASXL transcriptional regulator 1)
- ATXN2L (ataxin 2 like)
- BRD1 (bromodomain containing 1)
- CCNL2 (cyclin L2)
- CHST14 (carbohydrate sulfotransferase 14)
- CIC (capicua transcriptional repressor)
- CLASRP (CLK4 associating serine/arginine rich protein)
- CLK2 (CDC like kinase 2)
- CMTM3 (CKLF like MARVEL transmembrane domain containing 3)
- COLGALT1 (collagen beta(1-O)galactosyltransferase 1)
- CPSF1 (cleavage and polyadenylation specific factor 1)
- CPSF7 (cleavage and polyadenylation specific factor 7)
- CTDSP2 (CTD small phosphatase 2)
- DCAF15 (DDB1 and CUL4 associated factor 15)
- DDX39B (DExD-box helicase 39B)
- DIDO1 (death inducer-obliterator 1)
- DOT1L (DOT1 like histone lysine methyltransferase)
- EHBP1L1 (EH domain binding protein 1 like 1)
- ELF4 (E74 like ETS transcription factor 4)
- EML3 (EMAP like 3)
- ENG (endoglin)
- EP400 (E1A binding protein p400)
- ETS1 (ETS proto-oncogene 1, transcription factor)
- ETV6 (ETS variant transcription factor 6)
- FHOD1 (formin homology 2 domain containing 1)
- FLNA (filamin A)
- FMNL3 (formin like 3)
- FNBP4 (formin binding protein 4)
- FUS (FUS DNA/RNA binding protein)
- GGA3 (golgi associated, gamma adaptin ear containing, ARF binding protein 3)
- GIGYF1 (GRB10 interacting GYF protein 1)
- HCFC1 (host cell factor C1)
- HDAC7 (histone deacetylase 7)
- HIC1 (HIC ZBTB transcriptional repressor 1)
- HNRNPD (heterogeneous nuclear ribonucleoprotein D)
- HNRNPH1 (heterogeneous nuclear ribonucleoprotein H1)
- HNRNPL (heterogeneous nuclear ribonucleoprotein L)
- HNRNPUL1 (heterogeneous nuclear ribonucleoprotein U like 1)
- ILF3 (interleukin enhancer binding factor 3)
- INPPL1 (inositol polyphosphate phosphatase like 1)
- KDM2A (lysine demethylase 2A)
- KMT2B (lysine methyltransferase 2B)
- KMT2D (lysine methyltransferase 2D)
- LENG8 (leukocyte receptor cluster member 8)
- LMF2 (lipase maturation factor 2)
- LRP5L (LDL receptor related protein 5 like (pseudogene))
- LY6G5B (lymphocyte antigen 6 family member G5B)
- MAPKAPK2 (MAPK activated protein kinase 2)
- MED12 (mediator complex subunit 12)
- MLLT6 (MLLT6, PHD finger containing)
- MSN (moesin)
- MYH9 (myosin heavy chain 9)
- MYO9B (myosin IXB)
- NOD1 (nucleotide binding oligomerization domain containing 1)
- NXF1 (nuclear RNA export factor 1)
- OGT (O-linked N-acetylglucosamine (GlcNAc) transferase)
- PABPC1L (poly(A) binding protein cytoplasmic 1 like)
- PATL1 (PAT1 homolog 1, processing body mRNA decay factor)
- PDGFRB (platelet derived growth factor receptor beta)
- PDPR (pyruvate dehydrogenase phosphatase regulatory subunit)
- PGGHG (protein-glucosylgalactosylhydroxylysine glucosidase)
- PHF19 (PHD finger protein 19)
- PLEKHG2 (pleckstrin homology and RhoGEF domain containing G2)
- PML (PML nuclear body scaffold)
- POFUT2 (protein O-fucosyltransferase 2)
- PPP1R18 (protein phosphatase 1 regulatory subunit 18)
- PPRC1 (PPARG related coactivator 1)
- PTBP1 (polypyrimidine tract binding protein 1)
- QRICH1 (glutamine rich 1)
- RELA (RELA proto-oncogene, NF-kB subunit)
- SEPTIN9 (septin 9)
- SETD1A (SET domain containing 1A, histone lysine methyltransferase)
- SETD1B (SET domain containing 1B, histone lysine methyltransferase)
- SF1 (splicing factor 1)
- SF3A1 (splicing factor 3a subunit 1)
- SFPQ (splicing factor proline and glutamine rich)
- SLC17A9 (solute carrier family 17 member 9)
- SNRNP70 (small nuclear ribonucleoprotein U1 subunit 70)
- SRF (serum response factor)
- SRRM2 (serine/arginine repetitive matrix 2)
- SRRT (serrate, RNA effector molecule)
- SRSF2 (serine and arginine rich splicing factor 2)
- TAF1C (TATA-box binding protein associated factor, RNA polymerase I subunit C)
- TBC1D2B (TBC1 domain family member 2B)
- TCF3 (transcription factor 3)
- TENT4A (terminal nucleotidyltransferase 4A)
- TEPSIN (TEPSIN adaptor related protein complex 4 accessory protein)
- TGFB1 (transforming growth factor beta 1)
- TLN1 (talin 1)
- TMEM259 (transmembrane protein 259)
- TRAM2 (translocation associated membrane protein 2)
- TYK2 (tyrosine kinase 2)
- USP36 (ubiquitin specific peptidase 36)
- VIM (vimentin)
- ZDHHC8 (zDHHC palmitoyltransferase 8)
- ZNF384 (zinc finger protein 384)
